normal invertase activity during glucose starvation
Schizosaccharomyces pombe, PomBase single-locus phenotype annotations

A molecular function phenotype in which the observed rate of invertase activity (beta-fructofuranosidase activity) is normal (i.e. indistinguishable from wild type) under conditions of glucose starvation.

Identifier: FYPO:0005743
Synonyms: normal beta-fructofuranosidase activity during glucose starvation; normal invertase activity during cellular response to glucose starvation; normal invertase activity during glucose depletion; normal invertase activity during glucose deprivation
Parent terms: is a normal catalytic activity

Genes whose perturbation gives this phenotype (2):
- ppk9 (serine/threonine protein kinase Ppk9): ppk9delta (deletion, Enzyme assay data) PMID:22140232
- scr1 (DNA-binding transcription repressor, glucose sensing, Scr1): scr1-S408A,S410A (amino_acid_mutation, Not assayed or wild type, Enzyme assay data) PMID:22140232; scr1-S332A,S333A (amino_acid_mutation, Not assayed or wild type, Enzyme assay data) PMID:22140232; scr1::ura4+ (disruption, Null, Enzyme assay data) PMID:9535817; 1 more
